Organism: Homo sapiens
Source: Harmonizome dataset GO Biological Process Annotations 2023
Set type: biological process
Association: gene-biological process associations from curated gene annotations
Measurement: association by literature curation

Genes (16):
- LEF1 (lymphoid enhancer binding factor 1)
- LGALS9 (galectin 9)
- RARA (retinoic acid receptor alpha)
- TSLP (thymic stromal lymphopoietin)
- IRF4 (interferon regulatory factor 4)
- IFNA2 (interferon alpha 2)
- TNFSF4 (TNF superfamily member 4)
- IL4 (interleukin 4)
- PRKCZ (protein kinase C zeta)
- IL18 (interleukin 18)
- IFNL1 (interferon lambda 1)
- TNFRSF21 (TNF receptor superfamily member 21)
- LILRP2 (leukocyte immunoglobulin-like receptor pseudogene 2)
- GATA3 (GATA binding protein 3)
- HLA-E (major histocompatibility complex, class I, E)
- SPHK2 (sphingosine kinase 2)

Set: regulation of interleukin-13 production
Any process that modulates the frequency, rate, or extent of interleukin-13 production. (Gene Ontology, GO_0032656)
Link: http://amigo.geneontology.org/amigo/term/GO_0032656
